thymoma
Drosophila melanogaster, Alliance of Genome Resources disease annotations

A thymus cancer that derives from epithelial cells located in the thymus. The tumor cells in a thymoma look similar to the normal cells of the thymus, grow slowly, and rarely spread beyond the thymus.

Identifier: DOID:3275
Synonyms: thymomas
Parent terms: is a thymus cancer; is a Complex and Mixed Neoplasms
Evidence codes: IEA electronic annotation

Associated genes (5):
- Eglp1 (Entomoglyceroporin 1): marker via orthology, IEA based on AQP4 (Hsa)
- bib (big brain): marker via orthology, IEA based on AQP4 (Hsa)
- Eglp2 (Entomoglyceroporin 2): marker via orthology, IEA based on AQP4 (Hsa)
- Eglp4 (Entomoglyceroporin 4): marker via orthology, IEA based on AQP4 (Hsa)
- Drip (drip): marker via orthology, IEA based on AQP4 (Hsa)
